microRNA set: NOVA1-AS1
Species: Homo sapiens
Database: miEAA, NPInter mature

microRNAs (3):
hsa-miR-4770, hsa-miR-143-3p, hsa-miR-6088
